microRNA set: GO0042310 vasoconstriction
Species: Homo sapiens
Database: miEAA, miRWalk GO mature

microRNAs (14):
- hsa-miR-1-3p
- hsa-miR-103a-3p
- hsa-miR-124-3p
- hsa-miR-155-5p
- hsa-miR-199a-5p
- hsa-miR-200c-3p
- hsa-miR-203a-3p
- hsa-miR-224-5p
- hsa-miR-26b-5p
- hsa-miR-27b-3p
- hsa-miR-335-5p
- hsa-miR-34b-5p
- hsa-miR-34c-5p
- hsa-miR-7-5p
